Organism: Homo sapiens
Source: TFLink, small- and large-scale evidence (part 1 of 2)

Targets (6383):
CORO1A, NAA80, CDK5R1, NDST3, DNAJC28, TUSC3, NPTX1, AREL1, PKNOX1, VSIG8, RNF10, MIA3, ATG12, RALGDS, KDM4B, NRP1, RCC1, PNCK, BRMS1L, ORAI2, LHB, PHF20L1, VPS37A, HLX, PEDS1,
ADARB2, ANAPC15, SON, SUSD6, MALRD1, GSS, AP2B1, JKAMP, KDM3B, KIF27, ITGB8, ISCA1, ATL1, LHX4, PNPLA8, NDEL1, AMPD2, PTMS, ATE1, CROCC2, CISH, TPRA1, CBX3, NEK8, HECW2,
PIK3R4, FAM110A, MESD, TBX21, FBXL6, SGTB, RNASEH2B, SARNP, TIGIT, CDC26, METTL3, RUNDC3A, KCNH2, NHSL3, C5orf34, GCAT, SLC41A3, CHD2, TMEM54, NET1, LIAT1, TTC39C, CARD10, HTR3A, BANP,
UBN1, HSPA9, CCDC33, SRCAP, NDUFB6, LIN7C, PURG, LYRM2, TAF11, NAA16, SSNA1, MAP4K1, JAKMIP2, RUNX1T1, ALS2CL, IDH1, CROCC, BMP4, DUSP15, RAB6B, PLCB3, PAN2, ZNF829, CSDE1, MAST2,
NUDT4, DENND4B, GINS4, THAP12, RAD52, ZSCAN5A, PIK3IP1, C2CD3, GAPDH, SOCS6, RDH11, ZC3H10, ZNF862, TXNL4B, THOC5, LPIN1, ATXN7L2, PLEKHO1, PTGR1, ARF4, RPS3, CABLES1, SGPP1, VMP1, KLHDC4,
PPP1R37, S100A10, LIF, WDR76, RND2, ATXN1L, TNPO1, CAMKMT, PLS3, ZNF517, ARHGEF17, RMND5B, CASD1, SMIM26, CTDP1, GRAMD1B, NUDT11, EHBP1L1, BLTP1, STK35, RCL1, ZNF574, LCAT, FAM184B, SNX10,
NOL4L, LDLRAD4, DYNLT2B, PARN, COQ5, WDHD1, PABPC4, GPKOW, MYBPC1, USP14, NREP, STK38L, TMPRSS9, HUS1, UNK, SHROOM3, FZD8, CEP164, SVIP, GPER1, FAT1, NME9, SELENBP1, SLC23A2, ASXL1,
RTF2, TMEM39A, FYTTD1, CUL5, VEGFA, KMT2C, SLC25A32, ALG8, ARHGAP5, UHRF1, DCLK2, CFAP251, CCN5, CDK17, TMEM14C, ZSCAN18, ZNF23, NUMA1, PRND, ZNF143, PLSCR4, RAB21, ERCC1, SMPD4, MYO5B,
CNOT3, IGFBP4, SRRM1, LMNTD1, NR1D2, LYST, FBXO17, CCDC124, BPGM, FHL1, ZFPM1, NPC2, SDC1, AQP3, ZNF467, MYZAP, RPL9, AKR1D1, PA2G4, DYNLL2, NDRG4, OSGEPL1, NRXN2, TOP3B, RPL5,
MSRB3, TUBGCP2, DDX39B, CDV3, XPC, QKI, ELAPOR1, RBM25, PDE12, KAT5, MED20, AASS, GET1, RASA3, UBTF, INIP, P2RX2, CACNA1A, STAT3, MEPCE, LOC102724159, MAP3K21, HIPK2, ZSCAN20, ZFP30,
RPS10, IGLJ5, RBM12, AP4M1, DYNC1I1, NEFL, ZNF283, CD55, TMEM190, TMEM263, RSBN1L, LACC1, LSG1, ATG4B, TNFSF12, BZW1, POLR2B, UNC5C, ERP29, OSBP, C3orf52, CMSS1, MGAT1, PLCD1, STX3,
CKS1B, HCFC1, FAM193B, MRTO4, RPN1, SLC2A8, MTTP, PTGES2, MAP3K13, ASTN2, ASB1, MYBL1, PPP2R2D, RCN2, FSD2, NEMP2, ARHGEF18, PLEKHH3, OSER1, LRRC8C, RAB26, CSTF3, ONECUT1, EPSTI1, BLOC1S2,
LONRF1, UBE3B, ABHD16A, TBPL1, RANBP6, CENPL, OGFOD1, CHURC1-FNTB, ABCB8, RAPH1, FEZ1, TACC3, DEAF1, EEF1A1, IHH, CTSK, NUCB2, NT5C3A, GABRE, DNAJB4, CHAC1, ZNF860, SLC66A3, SEPTIN12, HDGFL3,
ZCCHC18, EFHC1, MYO6, MPC1, TMTC3, CRIP1, GPT2, ARRDC1, ELK3, ARFIP2, MCM4, SLC4A1AP, CREBRF, GFOD2, TADA3, EP400P1, SRSF2, SNAP47, UHRF2, CACNA1D, ENDOV, EMC3, GTSE1, ZDHHC13, PALM2AKAP2,
DHRS1, DLK1, CCNQ, FBXO15, PMEPA1, ZNF318, RNASEH1, ZDHHC7, SNRPD3, MAST3, AIRIM, ELP3, AK9, ROR2, PWP1, SMC5, EPHA5, SPTBN4, C1QL1, NUCLEOLIN, FBXL19, DESI1, GREP1, TFCP2, LDLRAP1,
DISP2, PCDHGC3, EMP3, SEMA6C, SLC38A4, PHOSPHO2, ADAM8, MED15, TUFM, LNPEP, MYADM, ESR1, MCAM, STAM, LIPG, PRDM10, PARP10, STXBP1, CHN2, ZNF263, MFGE8, SUN1, ZNF576, INPP5F, IFITM5,
LTV1, H2AC11, SYCN, AQP1, LGALS12, FAM174A, SIAH2, WNT10A, LHFPL5, STT3A, ZBTB20, NFS1, HOXB6, CCNH, KRT19, HOXC6, ANLN, GORASP2, PACSIN2, CASP2, KCNF1, TXNDC12, TULP4, IGF2BP1, NYNRIN,
THSD4, POP7, DSE, SEC62, MAP3K5, DIO2, SEL1L2, HOGA1, SF3B5, SEC16B, ZC3H3, TET2, ZFP36L1, ZBED1, WDR81, BCAP29, OLFML3, SNRPA1, NDUFS3, CEP104, LAMP3, TM4SF5, TOR1B, IFT43, PRPF38A,
MRPS16, ORC5, PMPCB, SH3GL1, FBXO25, KDELR2, CEBPA, CACFD1, KRT7, MYO3A, PSMB2, ZNF256, ASPH, ATP1A3, EIF4G3, ZNF205, MEF2C, S100A3, MZT2B, HSP90AB1, KLF13, ZNRF2, ABI2, COL2A1, SCYL2,
PRDX6, ASGR1, FAU, RCC2, USP7, TRA2B, PRKAR1B, RAB3IL1, TGFB3, METTL1, RNF212, C1QTNF12, NXPH1, SLC9B2, NOL3, MXD3, ZNF865, IGLV11-55, PCDHAC1, TRIB2, CYREN, NIPSNAP2, PSMD8, CEP128, MRPL27,
TENT4A, CCDC110, KAT14, SLC9A5, TP53BP1, GBA1, RHBDD2, KIAA0586, STRAP, CSPG5, ARF5, PDLIM7, ASAP3, PEBP4, CDC20B, ATF1, MICALL2, TMEM217, PGLYRP4, SPRY2, TTC14, SNRPC, ZCWPW1, SYVN1, RABEP1,
UBE2A, RPP25L, TTPAL, PIGQ, RMDN3, SMPDL3B, HNRNPC, CDK11A, ACTG1, ZNF891, ATP5IF1, ASIC4, COX7B, SOCS2, CEP70, BCL2L2, CALM3, CLIC5, APH1B, MIEF2, TCF4, HTT, WDR74, ZNF540, FYN,
PLXDC2, PLEKHA2, PRDM5, IFT74, TK1, ZNF133, MACO1, MACC1, TSC22D3, UQCC6, NCOA1, TBX20, HSD11B1L, HMGCS1, KCNQ2, SPINT2, ATP5F1B, TLE4, MDM2, KIFC1, GALNT12, CLIC4, ZNF286B, SLC35E1, FTCDNL1,
ANKRD49, ADGRL2, EMC10, RNF43, PSMC2, BMAL2, ASS1, BTBD9, CRACR2A, AKTIP, KLHL11, NBN, AIF1L, SERINC1, ITGB5, CCN2, TMEM35B, INTS4, CENPQ, NINJ1, TBP, HES2, ATP7B, FANCM, TXNRD1,
TMEM237, MANBA, MGME1, CACNB1, MT1G, RNF141, DNAH14, TFIP11, NEDD8-MDP1, AVL9, CCZ1, RASD2, TMCO4, LIMA1, PSIP1, BUB3, ABTB1, RPS6KA2, EN2, SQSTM1, SERF2, CC2D2B, SAMD10, SLCO3A1, ITGA3,
PRP4K, FLVCR2, TNFRSF12A, POC1B-GALNT4, F8, DYNC1LI1, TBCD, RFC2, KIF6, FBXO41, SPATA24, LIPT2, CHRNA3, SYNE2, FOXRED1, TLE1, BASP1, NUP54, PIH1D1, DCBLD1, DIS3, DHFR2, MAGI2, ATP11A, DPYSL2,
ZDHHC2, CHAF1A, PWWP3A, BBLN, TRMT61B, ZNF10, BRF1, TRAPPC4, BTBD19, CFAP68, PEF1, SSH3, KRT8, ZDHHC22, LEMD2, RNF187, JADE3, ANKRD18A, ATG9A, TMEM108, ADAM10, EPHA2, RBM12B, PABIR3, MDM4,
PALLD, DHRSX, DYNC2I2, PBX1, NOSTRIN, TM7SF3, PTCH1, FGGY, CFAP20, ABHD3, HIBADH, SLC6A1, LIMK2, MXI1, CNTNAP1, CMTR1, HPS5, PDE6B, NUMB, BCAR1, ZNF644, C12orf76, TLCD2, ARHGAP4, ASB2,
DECR2, NCKAP5L, ABCF2, SLC25A25, COMMD6, ZFHX2, HNRNPU, UNC119, PNLIPRP2, CDC42SE1, RIMOC1, CIAO1, GAS1, SBF1, PRDM1, MASTL, ZNF441, EPHB1, TENT5A, HOXA11, SKIC2, CCDC63, SH2B3, RIN3, PGBD4,
LRRC55, SLC27A6, IMPDH2, BIK, FBXO46, FBXO48, CMKLR1, BCL9L, LRP10, GATC, POGZ, PEX16, OSBPL6, PSMA7, TSFM, FBXO30, NACA, LSS, TBCE, CKAP4, WDR77, LAPTM4A, LCN15, DDX6, VDR,
CBFB, SHKBP1, SIKE1, FADS1, CIITA, GPR55, POLD3, PLEKHG6, SLC30A3, LOXL1, FBXW2, ATF7, PRELID1, MRPL55, CNN3, CSPP1, RHOBTB1, CHD1L, EPCAM, RPS10-NUDT3, ZBTB1, BRWD1, GSAP, PNRC2, FAM13A,
ARK2N, RAB27A, IRGQ, ROCK2, NHP2, PDIK1L, ZNF106, PRKAB1, INPP5J, VIPAS39, KIF3A, NFIC, ADPGK, AARSD1, ZYX, MTG2, AP1B1, GLA, AIDA, SCNN1G, HDAC2, CEP112, U2AF1L4, CENPK, PRKCQ,
ELOVL1, LNX2, ERMARD, FRMPD2, MCRIP2, NAPEPLD, CENPP, RUFY1, ARHGEF37, ZCCHC12, ZNF830, SEH1L, ZNF672, WDFY3, MYBPHL, CCDC191, CCNJL, XRCC6, SLC35A4, UTRN, DCAF5, NAGK, HMGB2, HTR6, MAPDA,
TRIM28, CCDC47, IKBKE, FOXO1, NME6, USP9X, MAPK10, TXNIP, METTL23, BMERB1, CDYL2, PFKM, GPR3, PSMA6, HYI, TRNP1, SEPHS1, DHTKD1, SMDT1, CMTM3, ANGPT1, CITED1, BMP8B, CCDC3, IFNAR2,
PTDSS2, MGAT5, ZNF138, DNAJC11, RHPN1, PHF12, TBC1D22A, C1D, ZP3, NAT10, FAM241B, RAB3D, SLC19A1, CERS6, TCF3, RPGR, STK11IP, TMC6, DOK1, MAEA, DNAL1, IREB2, CKAP2L, VARS1, BMP7,
MYG1, ATP6AP1L, ANXA3, ZNF385B, PGS1, ADGRF3, DIAPH2, ZNF846, TRIM6, RBFOX2, COL17A1, DAPK2, GPR162, VCPKMT, SRI, MUC13, FERMT1, JADE2, PCMTD2, CR2, ANKFY1, MAD2L1, PDE10A, SAXO2, PRR13,
CLIC3, FOXB1, CPLX1, COX6B1, RNF181, TYRO3, WARS2, PRPF6, IPO11, TRAF7, DCLRE1A, H2BC12, PIGL, ACADS, GATD1, TTLL13, CEP57L1, RDX, AGO1, TMCC2, MARVELD3, PAQR3, SLC5A5, VDAC3, SYTL1,
RNF227, ATP2C2, PTPRA, ABCC10, PIRT, SUPT7L, STARD3NL, IMMP1L, CLPS, DNMT3A, SLC30A7, PANX2, HSPD1, SMARCA2, SETDB1, SUV39H2, SPACA9, FOXD3, ZNF594, RAB11FIP3, EIPR1, ARHGEF2, LOC730098, ELP5, LETM2,
COPS5, CYB5R2, METTL14, NDUFA6, CCDC77, MAP6D1, PMEL, PLEKHG5, SNRPD2, BPNT1, PPP2R3B, SLC10A3, MAGEF1, TBC1D32, GLS, SUZ12, NELFE, FHIT, ST3GAL6, CHPF, RAB6A, SOX7, ANO8, YIPF6, MYL11,
NUDCD3, CCNL2, RPA2, CASP6, NUDT19, EEF1D, PDCD11, CEP20, GPN3, DHRS13, PRELID2, CFAP96, PEDS1-UBE2V1, SOX8, TMEM79, PFKP, TRIM26, ZNF268, NFKBIZ, KDM3A, TMED5, ZNF575, TGFBRAP1, BLCAP, SPINK5,
RAD50, BSG, DSG3, EPRS1, AACS, STX11, RBBP8, PLEKHH1, PTOV1, ACSS3, ACADL, ZNF233, CCNYL1, IFT38, METTL13, GPA33, FGF21, IKBKB, OGFRL1, AK7, LYVE1, G6PC3, FANCG, RASL10A, NDUFV2,
CHRAC1, UFSP1, SCOC, SSPN, TMEM86A, ROR1, REXO1, EVI5L, USPL1, UBE2H, MNT, SALL2, LARP6, C8orf58, AFMID, C15orf62, AGAP1, HSD17B1, MAGI3, ADGRA2, HOXD10, MGLL, TMC8, PFKL, RPS15A,
RIMKLA, ABCA4, CNTROB, MTMR14, SYNDIG1, CUZD1, UBP1, MMUT, TICAM2, PTPRK, CXCL3, ABHD11, ZNF780A, ZNF251, UBE4A, SENP5, SH3BP1, TBCB, KLF14, DXO, PRMT5, FAM204A, YTHDF3, TPST2, BTAF1,
SMG5, RAB2A, SPPL3, RNF38, ZC2HC1C, PPP2R1B, ANAPC2, NOTCH2NLA, ATAD1, MED9, GLCE, MRPS23, STXBP5L, GABARAP, LIMS1, CD276, LZIC, SLC18B1, ABL2, KLHL41, FKBP9, EOGT, PTK2, LYSMD2, DNAJC30,
RGS2, DCP2, SCO2, IGLV7-46, EIF4EBP1, ITSN2, ANXA6, SFRP5, ARL5B, TSPAN8, REM2, GSTO1, ENTPD6, EDF1, TOR3A, SIRT6, SKIC8, CACNA2D4, AGAP2, ARG2, HSPA13, ARHGAP20, MPP1, TMC1, TENM4,
F11R, MET, COMMD2, ANGPTL1, FLNA, TFPT, ADAMTS6, RFNG, GASK1A, TPGS1, ZMAT2, ZBED8, MPP3, MYEOV, CAAP1, PRMT9, MYO1C, MED13, HPS6, PRR7, CDK5RAP2, BCOR, ATP5PB, TEFM, HMG20B,
RSRC2, CENPU, IKZF5, APOBEC3G, ZNF250, WNT9B, BFAR, C1QTNF6, GPM6A, ANKRD11, NGEF, WDR83, SMAD6, GALNT3, PRR3, PATL1, PGGT1B, GPATCH8, FAM228B, GAB1, CCNB2, EXT2, PEX14, LITAF, NANS,
ABCA2, CIBAR2, NUP107, CDKN1A, CD37, MRPL3, CCDC15, VPS13B, RNF220, TMEM106C, SYNGAP1, RPL24, USP54, GLT8D2, HNRNPD, GAL3ST1, BCAS2, SCARA3, AQP8, CDC34, AP1S2, AGPAT4, GGA1, FAHD1, WNT5B,
UBAC1, RPL22, TCP11L2, NMRK1, PHKG2, LDLR, KLHDC10, MPST, CEP55, FBLN2, RPL19, GRIK4, RHOT1, NLE1, SLC7A2, POM121, SFI1, ZDHHC18, GLE1, ANXA9, BCL2L1, EIF2B1, STK17A, FERMT2, GLS2,
RNF7, STIM1, BDP1, ADAMTS14, CIB2, M6PR, FEZ2, LETMD1, PLEKHA7, COQ7, POLG, CPEB2, DYNC2I1, NPLOC4, MROH6, GTF3C6, HOXC10, UGT8, COL9A3, SUSD4, SGK3, GIN1, PTCD3, ILF3, ATP6V1F,
TRA2A, KIF1B, CCNE1, VSIR, ARMC9, COG5, TMEM120A, DENND1C, RIC8B, ANKRD17, ASL, ATG4D, TFEB, STX19, HERC5, RUSC1, RFX7, CCDC85C, ABCA7, RAB11B, CD68, EYA1, GPD1L, SRPRA, TUBG2,
LACTB, SLC7A1, MORF4L1, CELSR3, ARC, SLC71A1, NFYC, RPS27, C2, SLC16A5, AMD1, NES, DEPDC5, NOG, MBNL1, CT62, TRAF4, EPM2AIP1, REXO2, CYCS, LMAN1L, PIBF1, ATOH8, NCS1, OBSL1,
MIF4GD, LRSAM1, MPP2, TMEM175, ZFPL1, LMNB1, CCDC7, DDX47, SMARCA4, TFRC, BICRA, OCEL1, MAPKAPK3, PES1, H2BC26, S100A16, SLC29A2, RANGRF, STAG3, SERTAD3, RETSAT, AFP, HSD17B4, PPP1R16A, NCK1,
THTPA, AGPAT5, RIBC1, ARHGAP40, PGBD1, PTPRG, BMP2K, MAP2K1, STXBP5, NRG1, GPT, MIDN, ZNF391, PKMYT1, THPO, ACBD5, IAH1, NUP133, DTYMK, IFI27, ORMDL2, GRP, DNASE1, STOX2, SAMD4A,
IGF2BP3, LRP5L, CUX1, IGSF3, FBXW7, MRPL35, ZSWIM1, AP4B1, NDUFAF7, PINX1, TMCO6, PRR5L, BHLHE40, ARL15, ING2, MTFMT, KCNQ4, CECR2, ERBIN, RPUSD2, IBA57, MRPS33, BEND3, H1-3, RNF217,
ZC3H15, NPHP3, CSAD, HMGCL, HEXIM1, CHMP7, ZNF614, EIF4ENIF1, APOBEC3D, CLASP1, ESCO1, MOCS2, THUMPD3, GIPC3, FBN2, PUSL1, LRRC75B, OTOG, TRAF2, HIF3A, MROH1, JMY, PRSS16, ULBP3, CELF2,
ASB3, STARD8, UBE2T, ADORA2A, PHACTR3, CES2, ZNF304, GTF3C5, CYP1B1, COQ8A, PCID2, RABGGTB, ELANE, CASTOR1, ZNF140, CRABP2, SLC9A2, SUGCT, EIF2B3, ERLIN2, RNF139, GPR19, TNS1, CD151, SLC12A4,
EIF6, SCMH1, USP12, WIPI1, HILPDA, CASP4, PMP22, DALRD3, CD47, GSPT1, ARID1B, RNMT, RBBP6, SLC35F2, GPHN, RUSF1, GNA13, U2AF2, KATNIP, R3HDM4, RGS19, CHMP4C, CDCA3, TRMT61A, ZNF425,
ELF2, ERFL, OLA1, RANBP2, ITGA4, TBC1D9B, C10orf62, ZNF79, VRK2, TRMT44, FASTKD5, ROGDI, MSI1, DIMT1, UQCC1, CORO2A, SLC38A1, RABGEF1, SCX, NAP1L4, RLF, SBNO1, CLDN2, CCDC196, NDUFAF2,
NFX1, CPTP, SMAD5, PCM1, TBC1D8B, METTL21A, CIART, ZNF155, NR4A3, KLF11, DPYSL4, ARHGEF15, ZZEF1, ATG7, CHGB, ELP6, MAK16, PEX10, GEMIN2, STRA6, GMPPB, CRK, FOXN2, TCF7, DUS3L,
MKKS, ETNK2, CEP44, SH3TC1, DFFA, MATR3, TBCCD1, GCC1, TMEM258, TCTN1, ZNF282, FBLIM1, XBP1, CLYBL, N4BP2, MCM10, PHB2, PEPD, TRIM14, TBC1D2B, SRSF6, PHF19, MTERF3, H2AC4, HMCN2,
TMEM44, INHBE, MRPL53, LEFTY1, KCNJ2, DAPK3, HEY2, ZBTB38, LRRC52, BDNF, H2AC14, COX18, SLC1A7, GLRX2, ATP5MK, OGA, CHST3, ZCCHC9, C6orf62, ATF7-NPFF, VSTM2B, STXBP6, CCT2, BIRC5, MYRIP,
PREX2, RPL12, ACY1, TRMT11, PCSK9, COX6C, RALGAPB, GAS2, THAP1, OSTM1, LRRK2, SNRNP48, DDC, PPP1R35, BAP1, BECN1, WBP11, RNFT2, NEO1, KIAA1191, DUSP18, ARIH1, ZNF674, C6orf141, PECR,
NR5A1, BCAS4, MBD3L1, SULT1C2, SEMA3B, PALM3, KLHL28, SOX21, EGFR, MUSK, G0S2, RPS6KB2, TNRC6C, YARS2, BMPER, PAK1, MIEF1, NOL11, MRPL22, KLHDC9, MXRA7, UGP2, TSEN34, MYO18A, FUNDC2,
AOPEP, BBS12, MAST4, TNFRSF19, TLL2, CTSB, KIF1A, SERPINH1, CFAP298, LIN7B, SH3BP5L, ZNF628, FAXC, INO80E, CLTCL1, LRRC57, SEMA4D, SLC35F3, PDGFRB, RPL34, ZNF384, PLXNA4, TRMT9B, PDZRN3, CTNS,
ZNRD2, CACYBP, ISG20, ASXL2, NFATC2, MYOCD, TRAPPC2B, TPM4, MEX3C, LY6G6D, RUVBL2, MYD88, WRAP73, MAPK13, APLF, HMGN1, TAGLN2, C6orf58, CCDC126, SERINC3, IRF8, MTHFSD, SLC37A3, EPHA4, STRN,
SCARB1, FRZB, NCAPD3, MRPL19, ASF1B, ARMCX4, ECI1, GALNT18, RASGEF1C, NAPA, RPLP1, SRGAP1, PPM1D, SIX5, ZNF26, SSBP3, SRSF3, ZNF382, ID1, TBC1D5, JPH1, SKOR2, PHF7, GNG10, STPG3,
CANX, SDHAF2, OTUB2, SLTM, SKIC3, LRRC28, VWA7, WIZ, PATL2, PCGF3, ARVCF, GCHFR, SH3BP5, SNAPC4, UTP6, PARVG, SEPTIN8, TRIB1, ZFYVE26, GYS1, LENEP, DTWD2, SKIL, PARD3B, CALCOCO1,
PIF1, EIF2AK3, SF3A3, MTBP, ADORA1, PHRF1, THOC1, TUT1, H2BC17, PTGFRN, TIGD3, TYW2, TBX3, FAM168A, RBMS1, KSR1, PPP1R14A, CARS2, NHEJ1, LCMT1, RABEPK, BUD31, IRF7, GRIPAP1, GEM,
SLC4A2, PROSER3, C12orf57, MOV10L1, KLHL17, C2CD4A, BCL2L11, PXT1, SRRD, TCN2, NEK7, UBTD1, ASB10, SFR1, SMIM1, DNPEP, UQCRH, CDH23, DDN, RACGAP1, PACRGL, RAB9A, STING1, SIN3A, TYMS,
GNAQ, CIZ1, LARP1, NMU, TGIF2-RAB5IF, MRPL41, ZNF623, LEF1, DRC10, SCNN1A, LYPD1, ISLR2, DNAI4, ZNF569, ZNF568, TPR, PPP3R1, CHST11, MAPKBP1, TUBB4A, NAALAD2, PGLS, RBM24, RAB5B, ZNF239,
PIK3R1, CHMP4B, EGLN2, ACTR10, PABPC1, KCNJ5-AS1, PRKDC, PNMA2, HOXA1, TG, IFT172, KHDC4, CIBAR1, KMT2A, ESS2, MVB12A, KRT73, ADSL, NDUFB2, FZD9, ZSWIM6, AK5, ZNFX1, DUSP4, ZGRF1,
SPEF2, FBRSL1, UBE2I, PROSER2, OIP5, SCAMP3, ATG16L1, ERICH5, HES1, FBXL14, PABIR2, LCN9, FAM50A, ALKBH6, PDP2, ZNF564, PRSS27, IL17D, ADGRE5, REEP2, CFDP1, CARF, YTHDF2, ZNF787, SGTA,
CCDC163, WNT7A, SERPINF1, HIVEP2, METTL4, RBFA, ALOXE3, SLC35A5, PPAN, BAZ1B, C16orf89, DOCK8, ASPM, ATF5, NSD3, SF3B4, MLLT3, PDRG1, TJP1, RGS9, YME1L1, POMGNT2, BMPR1B, GPR21, LRRC14,
ECI2, BRWD3, EPM2A, IL17RB, LDB3, DBNL, R3HDM2, ITGAD, PRPF40B, PAQR4, DUT, ANKRD23, POU6F2, SRSF7, NR5A2, NDUFAF3, MTX1, MYH7B, MICAL2, SKAP2, ERGIC2, BROX, CCNL1, SIM1, LRP6,
HOXD8, APBA3, DNAH7, POLL, VPS52, FAR1, THRA, CBR3, CSNK1G2, USP30, HRH1, SRRM2, EMG1, LIX1L, RAF1, PTPN14, CDC42EP3, PRIMA1, COPB1, SETD4, JOSD1, DDX19B, ZWILCH, FUT1, MLKL,
CCL5, ANKZF1, DRC3, KPNB1, NPM1, LRRC40, RPSA, RGPD8, ARMCX5, SEPTIN10, TNFRSF14, NEMP1, NVL, ELN, SLAIN2, TAF9B, CCDC183, MN1, DHFR, WRN, GSR, OLFML2A, PPP1R11, SRSF1, PPP4R4,
ZNF563, TRIM32, CTXN1, OSBPL8, MLF2, CFD, SLC39A14, GDF15, ZNF286A, SYNGR1, SAT2, HMGCR, CPAP, POLH, DNAI3, AVPR1B, HROB, KHSRP, MFSD11, GRIN1, TTC16, PTP4A2, CAND1, ATP5MC1, CWC22,
ARHGDIG, FAM120B, PPP2R5A, FOXC1, BCAS3, MSX2, GNAI2, LYNX1, FGD4, KBTBD11, RBBP9, ETFBKMT, ZNF491, ARID3B, GLB1L, PTRH1, UBALD1, STX8, MAP2K7, CD177, EFEMP1, CLTC, CDH24, RP9, HHEX,
AGBL3, ITGA7, SLC7A6, PNKP, CXCL2, INTS11, BOP1, STC2, RFX1, UTS2B, RBMX, BAALC, DHPS, PPP1R3B, SPNS3, ZNF546, CNOT6, GLIPR1L1, B4GALNT3, SHANK1, INO80B, CD93, CITED2, IL10RB, ARHGEF1,
VPS11, FCN2, C9orf72, TECPR1, TAF4B, N4BP1, COA7, PSMD11, LAMTOR2, C1orf35, C11orf65, CEMIP, APOBEC3F, KCTD7, PTPA, RBM45, SH2D4B, MED18, COXFA4, RAP1GAP2, WDCP, GPR137B, TXNDC17, ZNF34, WFDC10B,
LARP7, IGF2BP2, PDE4A, ZNF395, HERC6, SLC38A2, GNA12, GNPDA1, CAMK2A, ZNF121, FAAH, CYC1, SPART, SFSWAP, LPCAT4, DAB2, SEPTIN9, GCNT3, PDIA5, HOXA9, FRRS1, ODR4, EIF4E1B, CLEC19A, SNX30,
ITFG2, KIAA1217, HID1, SLC1A4, SNU13, HARBI1, CTSC, UEVLD, SEC31A, SLC13A4, IPO13, EIF2A, PRMT3, IFT20, UFC1, AVPR2, FOXO6, TREX1, CLDN12, CXXC1, ITSN1, SNRPA, GFRA3, MIDEAS, FGFRL1,
CRKL, PLXNB1, CEMIP2, GGCX, NCEH1, VDAC2, MRPS28, ATRIP, NEURL4, INSIG1, EP400, ANKRD13D, EIF3J, DDIT3, MCRS1, FEM1B, DIXDC1, PIERCE1, ELMO2, TAF3, R3HCC1, DUSP1, BLTP2, SMIM10L1, RFFL,
NT5DC3, TST, SMIM10, CAP2, SKAP1, RNF215, OST4, CORO2B, CD7, TSLIG2, PTDSS1, NPTN, EPN3, ING1, RPL10, UQCRB, ZKSCAN2, FGFR3, DOK4, LIMD2, PPT2, ZBTB35, GPS1, DOLK, CYB5R3,
SAMD4B, KLF2, SPTLC1, ERC1, FASN, HECTD1, ODC1, ING4, MAP1LC3B, MMS22L, HECA, NADK2, MED17, ENPP3, ATP6V0C, POLDIP3, NBPF15, PPIA, OGDH, ZSCAN12, NSMCE2, PPP2R1A, DBF4B, ERAL1, STK25,
ANP32A, HES4, NCOA7, FIG4, SLC4A3, SDE2, C1orf159, TNPO3, ADGRA1, RALY, RAB13, RHCE, TRIO, FOSL2, RPL38, GAN, KCTD16, COL26A1, TLCD3B, ABHD2, NIPAL3, RAI14, IQGAP2, MRPL40, GDE1,
ORAI1, MRPL36, JMJD7, PTP4A3, AIG1, SLC52A3, MATCAP1, SRA1, DLG5, CYTH3, AP2A2, PWWP2A, FANK1, CCDC157, PLEKHG4, CLMB, PRPSAP2, CDK6, KDM4A, USP38, TATDN2, HMBS, H1-10, RAB3A, H2BC14,
ANKRD46, F3, KDM4C, VPS9D1, SLC25A12, TARS2, BTG1, MAN2A2, B4GALT6, ZCCHC17, TMEM69, PIGU, ZNF426, BCL2L15, NPHS1, PRRC2B, TRMT10A, KLHL3, TOB2, OAS1, ATP5F1D, ESYT2, PPP1R13L, RAD54B, FBXL7,
SCFD2, TEX38, XPO1, NPBWR2, CDCA2, ZNF77, FGF8, AGPAT2, ISG15, SH3GLB2, LAMP1, DOT1L, MPDU1, POLD2, TTF2, H2AZ2, BLMH, TAS1R3, SEC23B, RNF41, GPX2, RRP1B, RHBDD1, PSMB9, MNS1,
HLA-DRA, GPAM, YWHAQ, INTS6, GAS2L1, SORT1, HNRNPUL2, COMMD10, CDKN2A, SLC67A1-AS, SETD5, FAM81A, LYAR, RAD54L, SLC61A1, SECTM1, NCOA4, PTGES3L, LMTK3, GNAL, FOXQ1, HSF2BP, CCM2, ATAD3A, NIN,
XPO5, VOPP1, MTURN, EHD4, LLGL2, FGF2, FADS2, PSKH1, SEC14L3, TEX44, CGB7, MFSD12, FXR1, TRPC3, TFAP2A, ZNF639, CMIP, TOMM7, GATAD2A, OSBPL10, TERF1, ATG4C, PSPH, GXYLT1, MTREX,
GRB14, STX4, ANKRD6, SNAPC3, ZBTB4, KPTN, NUSAP1, PLCXD1, DNAJB1, BCL11B, HDAC9, MKNK2, SEPTIN4, DNAAF4, VSNL1, LIAS, POU3F2, ETFDH, PRDX1, ZNF219, TIMM22, ZNF148, DDX49, STK24, SLC26A11,
NDUFAF1, METTL25B, WDR1, CEBPG, CNOT8, FBXL18, CCNT1, REG4, CCDC68, STK16, DAGLB, TRIM33, TARBP2, PHLDA1, NPAS2, LGR4, CYP2W1, UBL7, SLC6A3, WDTC1, SOX18, ADI1, ZHX1, COL6A5, RPS14,
CDCA8, FBXO31, CBR4, TRIP12, POLQ, ARHGAP44, PLEKHG1, PTMA, MTA1, RPS2, SLC6A2, DMKN, ANAPC16, LTF, SMAD4, C8orf44, WWP1, G3BP1, COPE, GALNT10, SNX15, CEP250, AKAP3, NDNF, CFAP161,
RAPGEF6, PSPC1, GUF1, ABHD17B, CIC, PRIM2, KLC1, CDC5L, NUFIP2, TMBIM6, ARHGAP11B, C6orf52, PHF24, ALDOA, LURAP1L, SLC25A11, HEATR5A, SLC25A36, FAAP20, GABBR1, HIRA, GPRC5A, SLC39A3, ENTR1, TAF2,
ZDHHC8, LSM4, AKAP17A, ANO6, MTUS1, MEIS2, PNPLA3, COL20A1, AGXT, ADAT3, NDUFV1, DUS2, LAGE3, APMAP, NMD3, RFX5, DPH7, PRDX2, ZNF823, TMEM230, HLA-DQA1, GET3, TOMM22, IL13RA1, AARS1,
SLC52A2, ZBTB9, IQCC, DBP, AKT1S1, WDR91, H2AC18, TBC1D16, SURF6, FDFT1, UBR4, SUMF2, RAB25, UBE2N, RTL8A, CRYBA2, N4BP2L2, KRR1, FLT4, FKBP7, TTC17, RBM22, PAPLN, MRPL1, MRPL51,
RGS12, CFAP263, HELZ2, COL24A1, RNPS1, HSPA8, NFIA, SPINK6, CHEK1, REEP5, WDR62, TMEM64, KRAS, SH3BGRL3, TXNDC9, RPL17, TRMT112, IL10RA, UNC80, CYP51A1, ULBP2, HEXA, DLD, DRG1, ATXN1,
TIMM10B, CLIP4, PFDN2, NOXO1, TRABD2A, IL2RB, PNPT1, FLT3LG, KLF5, HGFAC, SLC50A1, CCDC170, PSD3, DMRT3, BTN3A2, TOP6BL, TRAPPC2, NAA30, FBXO9, FKBP1A, SIK2, NEIL3, PARP3, ABHD1, CEACAM6,
MTCH2, FERRY3, TXN2, XPNPEP3, GIPC1, EIF2S1, KANK2, PRR15, C1QTNF2, SHISA5, GSTA4, SFXN5, TMEM127, DROSHA, ME3, ID2, CBX8, MOB1B, PXMP2, PEX5L, GGCT, GDNF, MTF2, CHAC2, DHX38,
MRPL18, CARINH, LCA5L, SNRPB, OSBPL3, PPP1R14C, TIPIN, ATG3, HES6, ATIC, MICB, MBOAT7, RPL37A, GRK4, CEP131, RBM47, PANK3, WBP4, TPI1, CCT6B, CALD1, PRKD3, GTF2H1, ZNF460, C2orf92,
ARHGAP18, LYPD5, SULT2B1, VAPA, SEMA3E, UTP15, RPL15, HYPK, PNN, NAA25, CDK4, ZNF3, PURB, MOSPD3, H3-3A, POLR1D, ACTA2, TPSG1, TMEM106B, GMDS, SYNRG, GLB1L3, PARP1, SYDE2, TMEM179B,
C11orf24, LDB1, FKBP3, SNCAIP, SLC5A6, FDXR, CASTOR3P, C5orf24, PHIP, RYBP, PUM2, ENTPD8, WDR7, HERPUD2, ACAD10, ANTKMT, HSCB, SLC35G2, SPHK1, SPDYC, LRRC14B, PRDM8, CFAP418, TRARG1, WDR18,
EID1, NRDC, COTL1, TOR1AIP2, GPAA1, METTL18, C22orf39, RECQL4, SLCO5A1, PNPLA6, GRM5, HSP90B1, CAPZA1, ZNF831, MEMO1, TMEM18, TAPBPL, ACAP3, C10orf90, BCL2L13, C2orf76, CCT4, RRP9, ANKRD50, RCBTB2,
ABCG4, NDUFS7, SLC60A1, MLXIP, C21orf58, HMBOX1, PPP6R1, PRPF38B, SMAGP, TUFT1, SHBG, INSM1, ZNF76, SPTB, SLC12A5, SRP54, SF3A2, MAZ, TAF10, OSBPL5, MPHOSPH6, PAFAH1B1, ARHGAP33, BACE1, CLTB,
CSTB, NXT1, CCDC122, FEM1A, ACSM3, RND3, NUDT15, NOP9, RPL41, NPTX2, PDE6D, PRRG1, GATM, CTDSP2, WDR25, DDX51, SCAF11, CREBZF, MMP2, TRMT2A, EFCAB7, MARS1, MEGF6, CHD4, PSME4,
ZSCAN30, PPFIA3, TNFRSF1A, KLC4, PTPRF, PLEKHA5, CCDC106, GAR1, RNF166, CAMSAP2, SEPTIN2, CKB, RUFY3, MRPS27, C19orf25, EXTL2, QRICH1, ANXA11, EXOSC7, TIMMDC1, CRYBG2, LRRC1, ESM1, NUP188, BYSL,
PRICKLE3, DRG2, WDR83OS, ZNF317, SLC2A4RG, CD70, UBB, SEC22A, PLA2G4C, SMC1A, PTHLH, POT1, PIGBOS1, GPC4, PSMD7, ALKBH5, CFAP298-TCP10L, CCDC9B, USO1, TMEM63A, NKX2-5, CLEC2D, CPSF4, RBM15B, RNF145,
CCNG2, P3H1, HARS1, MIX23, SIDT2, SYBU, MRPS17, CDH1, CRADD, LHX6, GEMIN8, FBXW9, SOCS4, LGI4, KCTD5, MYOF, SPATA17, ANKRD54, ILDR2, SEPTIN1, NHSL1, FAM131A, PCCB, DPH1, PALS1,
PRKAA2, VWA3B, RINT1, CLDN7, CARD8, RHOD, ZNF398, ARAP1, SMOC1, NDFIP2, BBS4, HOOK2, PHAF1, RFTN1, GPATCH3, GDAP1, ANKRD65, MSH4, PGAP2, EOLA2, TAF12, LRRC8B, ELOVL5, TACR2, RAD18,
BSCL2, MPLKIP, SUGT1, MMP15, SMG9, OPRL1, KATNA1, EML1, SMTNL2, PDE7A, ZNF721, CDK13, MRPL33, DLAT, CARMIL2, GSTP1, ZC3H18, TNRC18, YKT6, IFT56, SPINK13, ATP5F1A, MCCC1, HERPUD1, UGCG,
SENP1, RHOF, WASHC2A, BANF1, ZDHHC12, OSBPL9, SYT6, CYB5D2, AJUBA, FUT8, CD2AP, COL18A1, GCLC, PPP2CB, NGDN, UBAP2L, TRIOBP, PRICKLE2, FAM131B, IL16, DNAAF5, POLG2, EPB41, CXCL6, NR1H3,
GPATCH2, HOXB9, TINAGL1, TXLNG, AP3S2, VPS72, ANKS4B, NUBP1, SGO1, FAN1, EHMT1, CIRBP, PKN3, CCDC51, GABPB2, PPP5D1P, EIF3E, POC5, ADPRS, TRIM11, LRRC75A, SMIM7, VCL, MRPL32, SLC24A1,
HPCA, TMEM243, PSTK, DNMT1, EFCAB6, TFPI2, PCK1, RAE1, PIM2, PRLR, VIRMA, ABT1, ABLIM2, CHD3, KIF12, RASGEF1B, ANXA5, KCTD10, ALKBH2, THAP4, DNTTIP1, GNB2, ZNF839, DBNDD1, MBTPS1,
LINGO1, HSPB6, NTMT1, CAMKK1, EARS2, PXMP4, RANBP3, SPOCK1, CRCP, BAZ2A, CRLS1, UBLCP1, ATP6V1E1, IL12B, PCSK6, ZNF627, H1-8, EXOSC9, SETD9, RTRAF, TET3, PDE4D, ARHGAP23, CPNE8, IL20RA,
MAP3K10, HOMER2, KMT5C, C4orf46, AKAP19, HPSE, LCA5, METRNL, SMCHD1, PPP4R3A, MED28, PGRMC2, GSDMA, GLRX, MAP3K7, PLD1, DDX17, RNF167, DGLUCY, PDE8A, ABHD12, TRAC, SPNS2, ARID1A, KICS2,
DNAAF19, C1orf232, DOCK11, ARHGAP26, UST, TAX1BP1, HDAC4, WNT5A, LRRC46, C18orf32, NKPD1, ADGRV1, CXCL12, COMMD4, SLC26A9, SNAPIN, CABYR, ADAM22, ADCY3, LTA4H, CAMK2D, CPOX, RTN4RL2, TEX9, TMIGD1,
TIMM17A, TSC1, MTRF1, DHRS12, PSME3, PNISR, SDF2, DTWD1, LYPLA2, MED24, GRAMD2B, SLC6A9, ADHFE1, SPRYD4, BBS2, RPS5, SBNO2, SIRAL2, ARV1, SSTR5, MYO15A, ZNF808, ST3GAL2, ZNF311, VPS37B,
GPR161, SIM2, GABPB1, BBX, TTC31, STK31, SESN1, CISD2, RAD51C, FOS, NOS3, FDXACB1, NOC4L, CCNB1, AMER2, STAMBP, ZBTB3, DRC4, GDF9, C14orf39, PIPOX, NELFA, ASPHD1, SETD1A, DEFB1,
CPEB4, NEK6, TPD52L1, LRRC41, CLRN3, PDS5A, ZBTB37, LIMS2, DVL1, TNRC6B, TMEM187, LMO7, FANCC, CASP8, TRIM38, LZTR1, HYCC2, LBHD1, ZNF608, ZNF280D, SELENOK, ECPAS, HTD2, PCIF1, NUP98,
TRIM65, OPA3, KDM5A, SOAT1, ZNF561, DNAH2, GHITM, LTBP4, MTHFD2L, TMEM184A, HEYL, SVBP, PSMD9, GNAI3, LBX1, C1QA, SLC6A19, RB1, ISL1, ZNF790, SIL1, SH2D5, DENND3, SPRYD7, SINHCAF,
THBS3, GGNBP2, PFDN4, KLRG2, CLK3, RALGAPA1, CD9, BFSP1, ALPK2, ENTPD4, AVIL, PACS2, PHF5A, MRPL49, ECHDC1, ZFAND2B, H2BC4, RPS28, CA14, MAPK8IP3, AGBL1, NEIL2, RSL24D1, CACNG8, USF1,
PPP1R18, LY6G6E, AAR2, EIF1, NR3C1, STN1, NIT2, MPPE1, MEN1, RCE1, CRNKL1, RPL35A, ERCC5, DTD1, ELMOD1, TBX4, HOMER1, AMN1, UBA2, IKZF4, BNC2, TLX1, MSANTD1, PPIL4, STX12,
CACNA2D3, AKR1A1, DHX36, HACL2, TOE1, C2orf15, ZC3H7B, TSNAX, RBM28, AHRR, SP5, POLB, NAF1, BRMS1, TMEM267, SGO2, PRKCZ, PDCD7, NALCN, ICE2, MAGOHB, TMEM94, CDADC1, RANBP9, EPB41L5,
NEURL1, THYN1, HNRNPA0, TLN2, EFCAB13, SUCO, KRABD3, MYH3, KLHDC8A, DUS4L, DLST, GUK1, PER2, ICAM5, RBFOX3, PFAS, DNM1, ARRDC3, SMURF2, GNAS, ATPAF2, ADRA1D, GRPEL2, H3C1, ZKSCAN5,
PALM, SET, ATG13, SPPL2B, PET100, GCN1, TRIM52, KCNB1, UQCC4, RBM18, MRRF, TMEM42, TAF5, IRX5, PHF21A, UBE2D3, BAIAP3, ZNF668, RAPGEF3, KIF2C, STK32B, E2F5, CSNK1G3, MAFK, AUTS2,
SEZ6L, USP43, H2AC25, PUM3, SOS2, TAB1, SGK1, CEP43, ZNF792, PCBP4, HPS4, AMACR, KAZN, MGST2, TP53BP2, HOXB3, SRPK2, CNGA1, SLC38A8, TMEM163, TMEM198, FKBPL, NDUFA7, SLC25A45, MROH5

Transcription factor: ZIC2 (Zic family zinc finger 2)
